Kinase: CSNK1E (casein kinase 1 epsilon)
Species: Homo sapiens
Database: KEA3, PTMsigDB library
Content: substrates from PTMsigDB

Substrates (15):
- APC (APC regulator of Wnt signaling pathway)
- LRP6 (LDL receptor related protein 6)
- NCOA3 (nuclear receptor coactivator 3)
- CDH1 (cadherin 1)
- TRAF3 (TNF receptor associated factor 3)
- PER2 (period circadian regulator 2)
- DVL2 (dishevelled segment polarity protein 2)
- SNAI1 (snail family transcriptional repressor 1)
- CTNNB1 (catenin beta 1)
- CTNND1 (catenin delta 1)
- TRPM4 (transient receptor potential cation channel subfamily M member 4)
- PRKD2 (protein kinase D2)
- EIF4EBP1 (eukaryotic translation initiation factor 4E binding protein 1)
- TARDBP (TAR DNA binding protein)
- CSNK1E (casein kinase 1 epsilon)
